microRNA set: KRTAP2-2
Species: Homo sapiens
Database: miEAA, NPInter mature

microRNAs (25):
hsa-miR-1302, hsa-miR-376c-3p, hsa-miR-575, hsa-miR-936, hsa-miR-920, hsa-miR-335-3p, hsa-miR-4300, hsa-miR-320b, hsa-miR-708-3p, hsa-miR-1272, hsa-miR-3139, hsa-miR-3168, hsa-miR-583, hsa-miR-320d, hsa-miR-494-3p, hsa-miR-498-5p, hsa-miR-411-3p, hsa-miR-10b-3p, hsa-miR-4298, hsa-miR-320e, hsa-miR-194-3p, hsa-miR-320c, hsa-miR-1305, hsa-miR-28-3p, hsa-miR-320a-3p
